Organism: Dictyostelium discoideum
Source: Gene Ontology annotations
Aspect: biological process
Evidence codes: ISS sequence or structural similarity

Genes annotated directly (1):
- cda: acts upstream of or within, ISS

GO term: cytidine catabolic process
The chemical reactions and pathways resulting in the breakdown of cytidine, cytosine riboside, a widely distributed nucleoside.
Identifier: GO:0006216
Synonyms: cytidine breakdown; cytidine catabolism; cytidine degradation
Parent terms: is a cytidine metabolic process; is a pyrimidine ribonucleoside catabolic process
